# MBD2

Organism: Homo sapiens
Source: miEAA, miRTarBase mature

microRNAs (28):
hsa-let-7a-5p hsa-let-7b-5p hsa-let-7c-5p hsa-let-7d-5p hsa-let-7e-5p hsa-let-7f-5p hsa-let-7g-5p hsa-let-7i-5p hsa-miR-126-5p hsa-miR-202-3p hsa-miR-202-5p hsa-miR-221-3p hsa-miR-221-5p hsa-miR-224-5p hsa-miR-302a-3p hsa-miR-32-5p hsa-miR-331-5p hsa-miR-337-3p hsa-miR-373-3p hsa-miR-375-3p hsa-miR-4458 hsa-miR-4500 hsa-miR-4678 hsa-miR-4795-3p hsa-miR-618
hsa-miR-92a-3p hsa-miR-92b-3p hsa-miR-98-5p
